Phenotype: Abnormality of the orbital region
Species: Homo sapiens
Database: Human Phenotype Ontology gene annotations
Identifier: HP:0000315
Synonyms: Abnormality of the eye region
Parent terms: is a Abnormality of the face
Child terms with annotated genes: Orbital cyst (4); Hamartoma of the orbital region (26); Abnormality of the ocular adnexa (1723); Abnormal morphology of bony orbit of skull (36)
Further genes annotated only to more specific terms: 1750

Genes with this phenotype in their diseases (5):
- LARP7 (La ribonucleoprotein 7, transcriptional regulator): Alazami syndrome (ORPHA:319671, occasional)
- RTTN (rotatin): Microcephalic cortical malformations-short stature due to RTTN deficiency (ORPHA:468631, occasional)
- ALK (ALK receptor tyrosine kinase): Ganglioneuroma (ORPHA:251992, very rare)
- MMP14 (matrix metallopeptidase 14): Multicentric osteolysis-nodulosis-arthropathy spectrum (ORPHA:371428, occasional)
- MMP2 (matrix metallopeptidase 2): Multicentric osteolysis-nodulosis-arthropathy spectrum (ORPHA:371428, occasional)
